GO0005811 lipid particle
Mus musculus, miEAA, miRWalk GO mature

microRNAs (24):
- mmu-miR-26a-5p
- mmu-miR-541-5p
- mmu-miR-181a-5p
- mmu-miR-17-5p
- mmu-miR-19b-3p
- mmu-miR-24-3p
- mmu-miR-146a-5p
- mmu-miR-149-5p
- mmu-miR-758-3p
- mmu-miR-324-3p
- mmu-miR-190a-5p
- mmu-miR-301b-3p
- mmu-miR-297a-5p
- mmu-miR-425-5p
- mmu-miR-9-5p
- mmu-miR-34b-5p
- mmu-miR-29a-3p
- mmu-miR-340-5p
- mmu-miR-124-3p
- mmu-miR-29b-3p
- mmu-miR-103-3p
- mmu-miR-223-3p
- mmu-miR-107-3p
- mmu-miR-29c-3p
